Compounds and their targets, Probes & Drugs
Organism: Homo sapiens

TRIAMCINOLONE DIACETATE: NR3C1 (agonist; drug target)
Hydrocortisone phosphate: NR3C1 (agonist; drug target)
CORTIVAZOL: NR3C1 (agonist; drug target)
MAPRACORAT: NR3C1 (agonist; drug target)
PREDNISOLONE PHOSPHATE: NR3C1 (agonist; drug target)
BETAMETHASONE ACETATE: NR3C1 (agonist; drug target)
PREDNISOLONE TEBUTATE: NR3C1 (agonist; drug target)
ORG-34517: NR3C1 (antagonist)
miricorilant: NR3C1 (antagonist; biochemical pActivity 8.1)
Exicorilant: NR3C1 (antagonist; cellular pActivity 7.92)
ORG-34517: NR3C1 (antagonist; drug target)
tixocortol: NR3C1 (binding agent); HDAC2 (stimulator)
Apararenone: NR3C1 (biochemical pActivity 4.08); NR3C2 (antagonist; biochemical pActivity 7.0; cellular pActivity 6.57; drug target)
GA32: NR3C1 (biochemical pActivity 4.85; cellular pActivity 5.42); AR (biochemical pActivity 6.34; cellular pActivity 6.89)
DI-O-METHYLENDIANDRIN A: NR3C1 (biochemical pActivity 4.89)
PD179595: NR3C1 (biochemical pActivity 5.36)
PD089520: NR3C1 (biochemical pActivity 5.66); AR (biochemical pActivity 5.81); PGR (biochemical pActivity 6.95; cellular pActivity 5.9)
HP210: NR3C1 (biochemical pActivity 5.69)
PD179594: NR3C1 (biochemical pActivity 5.7)
Glucocorticoid receptor modulator 1: NR3C1 (biochemical pActivity 5.72; cellular pActivity 6.89)
ANECORTAVE ACETATE: NR3C1 (biochemical pActivity 5.77)
PD083060: NR3C1 (biochemical pActivity 5.88); AR (biochemical pActivity 6.42); PGR (biochemical pActivity 9.42; cellular pActivity 8.96)
OXDEX: NR3C1 (biochemical pActivity 6.22)
CHEMBL526566: NR3C1 (biochemical pActivity 6.45); MMP1 (cellular pActivity 10.0)
PD091394: NR3C1 (biochemical pActivity 6.52)
PD180091: NR3C1 (biochemical pActivity 6.79)
TCMDC-124076: NR3C1 (biochemical pActivity 6.8)
PD091390: NR3C1 (biochemical pActivity 7.03)
PD178904: NR3C1 (biochemical pActivity 7.03; cellular pActivity 5.96)
PD091392: NR3C1 (biochemical pActivity 7.08; cellular pActivity 5.91)
PD080963: NR3C1 (biochemical pActivity 7.11); NR3C2 (biochemical pActivity 5.96)
PD090361: NR3C1 (biochemical pActivity 7.44; cellular pActivity 6.02)
CHEMBL1094208: NR3C1 (biochemical pActivity 7.47; cellular pActivity 6.46)
PD082367: NR3C1 (biochemical pActivity 7.5)
PD091398: NR3C1 (biochemical pActivity 7.65; cellular pActivity 6.04)
PD089528: NR3C1 (biochemical pActivity 7.75); PGR (biochemical pActivity 6.41)
PD083751: NR3C1 (biochemical pActivity 7.96); NR3C2 (biochemical pActivity 6.52); PGR (biochemical pActivity 6.41)
PD091402: NR3C1 (biochemical pActivity 7.9; cellular pActivity 6.21)
PD083486: NR3C1 (biochemical pActivity 8.0); NR3C2 (biochemical pActivity 6.92); PGR (biochemical pActivity 6.62)
PD084032: NR3C1 (biochemical pActivity 8.0); PGR (biochemical pActivity 6.33); NR3C2 (biochemical pActivity 6.92)
